PMC4162962-12864 2014 6433 MOESM9 ESM.xls-Down-Regulated-Unnamed 1
Homo sapiens, Enrichr library Rummagene signatures

Study: PMC4162962
Set type: gene sets mined from supplementary tables of open-access papers
Resource: https://rummagene.com/

Labelled down (63):
RAD54L, PFKFB4, DDX39B, AMT, LPCAT3, DCAF1, WDR24, H2BC5, RPL26L1, PPP1R35, RPS19, SCAMP3, SPC24, FBL, IRF2BP1, RFXANK, RPSA2, RPL18A, RPS3, DHODH, RPL28, DUOXA2, RPL6, WDR6, DDB2,
RPL13, CCT3, WDR83, KIAA1191, EEF1G, SYNE1, HCFC1, HMBOX1, TENT5C, WDR76, TIMM50, RPS15, RPLP0P6, RPSA, SLC5A12, RPL7L1, EIF2B5, BABAM1, LRRC42, PRPF31, CERS5, PSMD9, CAMK2N2, CFB, WRAP53,
RPS2, WEE2, RPS28, RBM4, DHPS, CDK5R1, RPLP0, RPL26, SDHB, MED27, DDX47, ATF4, CAD
